Organism: Homo sapiens
Source: Harmonizome dataset COMPARTMENTS Text-mining Protein Localization Evidence Scores 2025
Set type: cellular component
Association: protein-cellular component associations from automated text-mining of biomedical literature
Measurement: association by text-mining

Genes (411):
TSPAN4, EOGT, TSPAN18, TSPAN7, NDST1, TSPAN9, CPQ, PIGK, CD63, CD81, CD9, ARRDC1, MYO19, ITGA5, TSPAN1, TSPAN2, CD82, TSPAN8, TSG101, KIF5B, CD151, SDCBP, RAB27A, TSPAN31, PDCD6IP,
ITGB1, RAB27B, CXCL12, TSPAN13, ARF6, SGMS2, ROCK1, RAB35, ANXA1, TSPAN3, FN1, TSPAN12, TSPAN6, WNT8A, CD53, CD37, SDCBP2, HRH4, PTEN, ITGA1, TGFB1, RHOA, TSPAN33, CD274, TSPAN32,
HSPA4, EGFR, EPCAM, AKT1, HSP90AB1, CD5L, GPC1, VAMP3, SMPD2, HSP90AA1, ITGA3, AFF1, ICAM1, PIP5K1A, BSG, SMPD3, MYH14, ADAM10, CXCR4, DCD, TOMM20, CEMIP, MFGE8, IL6, ANXA8L1,
KIR3DL3, ROCK2, FASLG, CD44, RAB22A, SHARPIN, ITGB4, PROM1, KRT24, TRAK1, ITGA4, CEACAM8, VCAM1, TSPAN10, ANXA5, HSPA13, BNIP3L, ELAVL2, CAV1, NT5E, PLCD3, TNF, HNRNPA2B1, CD47, DNM1L,
EGF, ANXA2, IGSF8, LAMP1, PLEK2, FUNDC1, WNT5B, PLEK, VPS4A, TIMD4, RILPL2, KLRK1, DIAPH3, CD8A, ERVFRD-1, VAMP7, COX8A, TSPAN11, PIK3CG, RFXAP, STAT3, RXFP3, MMP9, CCL2, PIK3CA,
IL1B, PIK3CB, MYDGF, CLSTN1, ERV3-1, IL10, EPDR1, MFN2, ITGAV, TNFSF14, TSPAN14, PDGFD, HSPA8, GSN, ERVW-1, ACE2, WNT11, CD86, PRKAR1B, CTNNB1, FLOT1, SELENOP, MMP14, ACTR3C, F3,
SERP1, FZR1, S100A9, PTGFRN, CD34, ZBTB18, CD4, VPS37B, ITGA2B, ELANE, CD59, ANXA11, TSPAN5, TNFSF11, PCCA, PKM, SCIN, TAAR8, RHOT1, VIPAS39, LGALS9, TSPAN19, ITGAM, RAB11A, ENTPD1,
THBS1, ACTN4, SYNGR1, PINK1, EVL, UNK, MTOR, MNMIP1, IFNG, HSPH1, SLC25A17, ENG, SNAP23, HIF1A, OGT, AGO2, GAPDH, TRPC5, CXCL8, PDCD6, SMIM26, ANXA6, CYSLTR2, WNT4, ITGB3,
LIN28B, TP53, PLD2, AGFG1, VSTM5, EDIL3, FBF1, SMAD2, BMP1, HSPA1B, PRAC2, NRAS, MAPK3, CHRM3, NKTR, STX4, CCT2, CD40, TJP1, SMPD1, SLTM, MMP2, HRAS, RAB5A, MVB12A,
RAB5C, TSPAN15, PDPN, LGALS9C, TPM1, SOD2, CASP3, SRC, HGS, QSOX1, ERLN, TLR4, CDH5, PTPRC, TMEM54, SELE, TMEM134, CD24, TPBG, AREG, CD83, ITGA2, STX7, PRKN, ZYX,
LRRC75A, RAB5B, CDC42, CXCL5, MAGEA3, BCL2, PLCXD2, INS, MAP1LC3A, SERF1B, PKHD1, FOXL1, OST4, SNAP29, CD38, LTB4R2, NOTCH3, YWHAZ, WHAMM, MRC1, TM4SF5, VCL, MUC1, SH2D3A, NIPSNAP2,
CD19, FLOT2, RBFOX3, VTA1, TP53INP1, CD80, CCL5, CXCR2, UBL3, SLC44A4, MFF, PECAM1, IL4, FGF13, JMY, MRGPRE, TLN1, ADM, MICB, SDC1, OSGIN2, APOA1, LEFTY1, CALN1, SYNCRIP,
CLN5, DLL4, THY1, VPS72, PPARGC1A, ENO1, ERBB2, IGFL1, ATP6AP2, PTK2, TENT5D, GANAB, CEACAM6, ABCA1, VANGL1, PAK4, SULT1C3, TLN2, EZR, BRAF, CGAS, ATG5, LRP5, CDH2, CSPG4,
TAS2R43, CTLA4, MMP13, SNCA, MCAM, ST6GAL1, CSF3, TIMP1, SSX3, STX17, YKT6, CSF2, MB21D2, TMEM14B, GP1BA, ITGA6, AIF1, CDCP1, CDC37, POTEF, SCARB1, KRT33B, NFIB, TNFSF10, SULT1B1,
MYC, MFAP5, DENR, SULT1C4, AHSG, LBX2, EXPH5, CCL23, SIGLEC1, IL1A, MIA, F5, CRNN, CERS6, AGO1, SIRT1, RPS13, CSF1, KIF1B, ITGB2, KDR, SLC39A4, RAB10, VSIR, EPHA2,
CD40LG, CDH17, MLKL, COPB2, SNAI1, ZNF395, IDH1, ABCC1, HSPB3, BNIP3, PLA2G10, TPM3, ARL6, SCAND1, LRRK2, RAB7A, RAB21, HSPA5, SP140L, A2M, YBX1, TGFBR3, GOLT1A, UBE2O, LAMP2,
SOCS1, TMEM208, ZNF385A, CD28, LYST, TPM4, TINAGL1, SIAH3, FGA, SNF8, IL17F

Gene set: Migrasome
Link: http://amigo.geneontology.org/amigo/term/GO:0140494
